# negative regulation of Rho protein signal transduction

Organism: Mus musculus
Source: miEAA, miRPathDB GO Biological process mature

microRNAs (2):
mmu-miR-142a-5p, mmu-miR-186-5p
